GO term: ubiquitin-ubiquitin ligase activity
Species: Rattus norvegicus
Database: Gene Ontology annotations
Description: Isoenergetic transfer of ubiquitin from one protein to an existing ubiquitin chain via the reaction X-ubiquitin + Y-ubiquitin = Y-ubiquitin-ubiquitin + X, where both the X-ubiquitin and Y-ubiquitin-ubiquitin linkages are thioester bonds between the C-terminal glycine of ubiquitin and a sulfhydryl side group of a cysteine residue.
Identifier: GO:0034450
Synonyms: E4
Parent terms: is a ubiquitin protein ligase activity
Aspect: molecular function
Evidence codes: IBA biological aspect of ancestor; IEA electronic annotation; ISO sequence orthology

Genes annotated directly (4):
- Ube4a (ubiquitination factor E4A): enables, IEA; IBA; ISO
- Ubox5 (U-box domain containing 5): enables, IBA; IEA; ISO
- Ubr5 (ubiquitin protein ligase E3 component n-recognin 5): enables, IBA; ISO
- Npb (neuropeptide B): enables, IEA

Genes annotated directly: enables, IEA; ISO (6):
- Amfr (autocrine motility factor receptor)
- Anapc11 (anaphase promoting complex subunit 11)
- Itch (itchy E3 ubiquitin protein ligase)
- Stub1 (STIP1 homology and U-box containing protein 1)
- Ube2k (ubiquitin-conjugating enzyme E2K)
- Ube4b (ubiquitination factor E4B)

Genes annotated directly: enables, ISO (7):
- Trip12 (thyroid hormone receptor interactor 12)
- Prpf19 (pre-mRNA processing factor 19)
- Traf6 (TNF receptor associated factor 6)
- Peli1 (pellino E3 ubiquitin protein ligase 1)
- Huwe1 (HECT, UBA and WWE domain containing E3 ubiquitin protein ligase 1)
- Rbx1 (ring-box 1)
- Ppil2 (peptidylprolyl isomerase like 2)
